Organism: Homo sapiens
Source: Enrichr library Rummagene signatures
Set type: gene sets mined from supplementary tables of open-access papers
Resource: https://rummagene.com/

Labelled up (412):
LZTS2, RTP3, AIF1L, CGAS, EPCAM, KIF15, CNOT11, MAGI1, GPRIN3, SST, PAX8, LYPD1, GHRHR, HS3ST2, LPIN1, FRMPD3, KLHL14, AFTPH, S100A1, LYPD3, KIZ, CLDN23, LYPD6B, PLEKHS1, ASRGL1,
CKS2, NDUFA7, TTC39A, HCN3, KIF14, UBE2C, TEPSIN, KIF4A, SLC26A7, PAX9, MYORG, SLC2A13, KIAA1217, UGT2B28, ELF3, MMP24, SMG9, SH3YL1, AUTS2, PPIL2, SULT1C2, NUSAP1, ASB13, RRM2, DTL,
TMEM139, SYT7, GSN, AK7, H2AC4, CYP1B1, EPHX4, APBB2, GRIK3, FILIP1, BBOX1, CCNB2, CALN1, SOD3, NOL4L, DCHS2, PTPRB, MRPL34, SCGB2A2, CCNB1, IGF2BP3, ANKH, GPM6B, LIX1, BIRC6,
MKS1, SOX9, TDO2, VPS52, H2AC8, GREM1, NDOR1, PRSS3P2, NOTCH1, KIF20A, GLP1R, MCM2, GOT2, PRSS1, NR2F6, PCLAF, KDM8, ST3GAL4, DCAF12L2, YEATS2, MTHFD2, E2F8, HMGB1, MTFR2, SYNPO2L,
CD24, ACACB, UGT2B15, MCM10, SPG21, TFAP2A, CUX1, EYA2, MYH14, VAMP4, ARHGEF15, MMP7, G6PC1, FBLIM1, GRHL2, ALDH3B2, DEFB1, CAPSL, RNF187, SMIM22, CCDC177, SUSD4, AGPAT1, NRTN, PHETA2,
PBK, ASXL2, FAM107A, TMEM212, CYTH2, NRXN1, ELL, ABTB3, SIM1, HMGCS2, PRSS2, CLXN, CTAG1B, NADSYN1, CLUH, CEP85L, CASR, FZD10, SLC5A1, MLX, BCAP29, PNPLA3, AURKB, MUC1, SLC52A2,
PAK4, ARL10, TRADD, TRIP13, ESCO2, WDR72, CTAG1A, UGT2B10, SACK1D, VWA3A, LZTS3, GLDC, DDX17, PTH2R, KLK6, TBX20, MIS18BP1, CEP55, PRR11, GMNC, S100A2, SCGB2A1, NOD2, RNASET2, RNF32,
MEOX1, CELF1, JHY, UGT2B11, MALL, PGD, TTK, FCMR, MECOM, LRCH4, KIAA0040, CLDN10, SHBG, UGT2B4, CCT8L2, NEK4, BMERB1, ERICH3, CDCA5, TOR1AIP2, CDK1, ADPRHL1, UGT2B17, LCN2, PGP,
VPS37D, NELFCD, RALYL, TMEM214, GABRB3, PLEKHB1, DCAF12L1, CENPK, WDR26, ARMC3, FOXM1, WFDC2, SSBP3, CACNB4, NRGN, DDN, SPIB, SLC39A1, E2F1, AK8, ZNF880, RAD51AP1, PRSS3, DIS3L2, S100A14,
MXD3, DDX20, SPTAN1, NDUFV1, CP, RGS1, ECT2, SYNE2, LRRC18, ZNF551, SORD, PFKP, HIF3A, LYNX1-SLURP2, NCAPG, PHAF1, SGSM1, DMAC2, SPRR4, CTCFL, H1-2, CNBD1, CALML4, ZNF628, SLC52A1,
CENPF, PDE3A, SOX17, IKBKE, PPM1F, TMTC1, LYNX1, RRP12, HMGA1, LATS2, ZMYM3, KIF4B, TIGD4, CUBN, SMURF1, UGT2B7, TSPO2, CENPO, CCDC198, CRADD, INHBB, ARHGEF2, FOXF2, AFF2, NOG,
UBA1, MAS1, PUM2, SETD5, GOLGA7B, DPH5, MINK1, TNS4, PDCL2, CBS, LRRC71, SH3BP5L, SUSD2, RANBP10, IRF6, VGLL1, FXYD3, ESM1, SLC4A11, CELF3, DKK1, PSAT1, ZHX2, PLCB1, POR,
UBE2D1, SLC6A12, MON1B, SMDT1, SLC2A1, ST6GALNAC1, RASL11A, BUB1, MAP3K12, TNNT3, APPL1, CLDN4, GATAD2B, H3-3A, ELL3, CDCA7, SPRY1, SMR3B, ATP4A, PRKG2, ZNF503, TMEM234, NT5C2, PCDH7, RHOF,
MYB, H3-5, NES, KLF12, CPSF2, ZNF474, CNPY4, PLA2G2E, CYYR1, MDM2, DLGAP5, EHF, GTF2A1L, EPB41L5, KLK8, BEST1, PREX2, RNF34, BTBD8, CLPB, ELL2, MIP, CDH6, PMP2, UBQLN4,
BACE2, MELK, FAM163A, SLC35F6, FOLR1, KCNH2, RTKN2, LPAR3, CARD14, TIMELESS, ADRB3, EIF4G1, RAPGEF3, PRC1, EML4, S100A13, TMEM174, CCT8L1P, CHTOP, MAT1A, AP1S2, CLK2, RANBP1, STON2, CENPU,
CDC20, BCL9L, PML, DCDC2, INAVA, FOXQ1, CLDN3, HMGB3, SLC4A2, PAK1, BUB1B, U2SURP, RTBDN, PTX3, LONRF3, MAL, MPZL2, DIRAS2, IDO1, NDUFB11, BACE1, ACSM5, NEK2, PAK3, FTSJ3,
CRABP2, ARHGEF12, TPH2, TCIM, CLSTN2, OR51B2, SMAP1, SPIRE2, TOP2A, KIF11, TMEM67, FXR2

Gene list: PMC8908935-aging-14-203905-s002.xlsx-GSE18520 UP-Gene Symbol
Study: PMC8908935, GSE18520
